Organism: Homo sapiens
Source: miEAA, GO Annotations indirect mature

microRNAs (408):
hsa-let-7a-3p, hsa-let-7a-5p, hsa-let-7b-3p, hsa-let-7b-5p, hsa-let-7c-5p, hsa-let-7d-5p, hsa-let-7e-5p, hsa-let-7f-1-3p, hsa-let-7f-2-3p, hsa-let-7f-5p, hsa-let-7g-5p, hsa-let-7i-5p, hsa-miR-1-3p, hsa-miR-101-3p, hsa-miR-106a-5p, hsa-miR-106b-5p, hsa-miR-10a-5p, hsa-miR-10b-5p, hsa-miR-1185-1-3p, hsa-miR-1185-2-3p, hsa-miR-1207-5p, hsa-miR-122-5p, hsa-miR-124-3p, hsa-miR-1244, hsa-miR-1246,
hsa-miR-1247-3p, hsa-miR-1253, hsa-miR-1255a, hsa-miR-1255b-5p, hsa-miR-1277-5p, hsa-miR-1287-3p, hsa-miR-129-1-3p, hsa-miR-129-2-3p, hsa-miR-129-5p, hsa-miR-1297, hsa-miR-1301-3p, hsa-miR-1301-5p, hsa-miR-130b-3p, hsa-miR-132-3p, hsa-miR-134-5p, hsa-miR-1343-5p, hsa-miR-137-3p, hsa-miR-138-5p, hsa-miR-143-5p, hsa-miR-145-5p, hsa-miR-147a, hsa-miR-149-3p, hsa-miR-150-5p, hsa-miR-153-5p, hsa-miR-1538,
hsa-miR-155-5p, hsa-miR-15a-5p, hsa-miR-15b-5p, hsa-miR-16-5p, hsa-miR-17-3p, hsa-miR-17-5p, hsa-miR-181a-3p, hsa-miR-181a-5p, hsa-miR-181b-5p, hsa-miR-181c-5p, hsa-miR-181d-5p, hsa-miR-182-5p, hsa-miR-1827, hsa-miR-183-5p, hsa-miR-1909-3p, hsa-miR-190a-3p, hsa-miR-190a-5p, hsa-miR-1910-5p, hsa-miR-1911-3p, hsa-miR-192-5p, hsa-miR-193b-3p, hsa-miR-193b-5p, hsa-miR-194-5p, hsa-miR-195-5p, hsa-miR-198,
hsa-miR-199a-5p, hsa-miR-200b-3p, hsa-miR-200c-3p, hsa-miR-202-3p, hsa-miR-203a-3p, hsa-miR-204-5p, hsa-miR-208a-5p, hsa-miR-208b-5p, hsa-miR-20a-5p, hsa-miR-20b-5p, hsa-miR-21-5p, hsa-miR-210-3p, hsa-miR-211-5p, hsa-miR-2110, hsa-miR-2113, hsa-miR-2116-3p, hsa-miR-215-5p, hsa-miR-216a-5p, hsa-miR-216b-3p, hsa-miR-218-5p, hsa-miR-219b-3p, hsa-miR-22-5p, hsa-miR-221-3p, hsa-miR-224-5p, hsa-miR-2278,
hsa-miR-26a-1-3p, hsa-miR-26a-5p, hsa-miR-26b-5p, hsa-miR-27a-3p, hsa-miR-27b-3p, hsa-miR-27b-5p, hsa-miR-296-3p, hsa-miR-298, hsa-miR-29a-3p, hsa-miR-29a-5p, hsa-miR-29b-3p, hsa-miR-302a-3p, hsa-miR-302b-3p, hsa-miR-302c-3p, hsa-miR-302d-3p, hsa-miR-302e, hsa-miR-302f, hsa-miR-3065-3p, hsa-miR-3074-3p, hsa-miR-30a-5p, hsa-miR-30c-5p, hsa-miR-3120-3p, hsa-miR-3124-3p, hsa-miR-3129-3p, hsa-miR-3133,
hsa-miR-3141, hsa-miR-3149, hsa-miR-3150a-3p, hsa-miR-3160-3p, hsa-miR-3163, hsa-miR-3170, hsa-miR-3180-5p, hsa-miR-3183, hsa-miR-3184-5p, hsa-miR-3191-5p, hsa-miR-3202, hsa-miR-320a-3p, hsa-miR-326, hsa-miR-328-5p, hsa-miR-329-3p, hsa-miR-330-5p, hsa-miR-335-5p, hsa-miR-338-3p, hsa-miR-339-5p, hsa-miR-33a-3p, hsa-miR-342-3p, hsa-miR-345-3p, hsa-miR-346, hsa-miR-34b-3p, hsa-miR-3606-3p,
hsa-miR-3609, hsa-miR-361-5p, hsa-miR-3611, hsa-miR-3612, hsa-miR-3613-3p, hsa-miR-362-3p, hsa-miR-369-3p, hsa-miR-372-3p, hsa-miR-373-3p, hsa-miR-374a-5p, hsa-miR-374b-5p, hsa-miR-377-3p, hsa-miR-383-3p, hsa-miR-3925-5p, hsa-miR-3937, hsa-miR-3960, hsa-miR-409-3p, hsa-miR-409-5p, hsa-miR-410-3p, hsa-miR-411-5p, hsa-miR-412-3p, hsa-miR-423-5p, hsa-miR-424-5p, hsa-miR-425-5p, hsa-miR-4271,
hsa-miR-4275, hsa-miR-4277, hsa-miR-4285, hsa-miR-429, hsa-miR-4307, hsa-miR-4311, hsa-miR-4330, hsa-miR-4433b-5p, hsa-miR-4434, hsa-miR-4436b-3p, hsa-miR-4436b-5p, hsa-miR-4443, hsa-miR-4446-5p, hsa-miR-4458, hsa-miR-4465, hsa-miR-4467, hsa-miR-4487, hsa-miR-4489, hsa-miR-4500, hsa-miR-4508, hsa-miR-450a-2-3p, hsa-miR-4516, hsa-miR-4524a-3p, hsa-miR-4531, hsa-miR-455-3p,
hsa-miR-4632-3p, hsa-miR-4632-5p, hsa-miR-4643, hsa-miR-4645-5p, hsa-miR-4646-3p, hsa-miR-4670-3p, hsa-miR-4673, hsa-miR-4684-5p, hsa-miR-4687-5p, hsa-miR-4698, hsa-miR-4707-5p, hsa-miR-4713-5p, hsa-miR-4722-5p, hsa-miR-4723-3p, hsa-miR-4725-3p, hsa-miR-4728-5p, hsa-miR-4733-3p, hsa-miR-4735-5p, hsa-miR-4744, hsa-miR-4745-3p, hsa-miR-4753-5p, hsa-miR-4755-5p, hsa-miR-4757-5p, hsa-miR-4761-3p, hsa-miR-4762-5p,
hsa-miR-4763-3p, hsa-miR-4766-5p, hsa-miR-4767, hsa-miR-4768-3p, hsa-miR-4773, hsa-miR-4779, hsa-miR-4781-3p, hsa-miR-4786-5p, hsa-miR-4789-5p, hsa-miR-4793-3p, hsa-miR-4796-3p, hsa-miR-4799-5p, hsa-miR-486-3p, hsa-miR-490-5p, hsa-miR-497-5p, hsa-miR-498-5p, hsa-miR-5006-3p, hsa-miR-500a-3p, hsa-miR-501-5p, hsa-miR-5010-3p, hsa-miR-5011-3p, hsa-miR-5011-5p, hsa-miR-505-3p, hsa-miR-506-3p, hsa-miR-5090,
hsa-miR-5091, hsa-miR-513a-3p, hsa-miR-513c-3p, hsa-miR-518c-5p, hsa-miR-5193, hsa-miR-5196-3p, hsa-miR-519a-3p, hsa-miR-519b-3p, hsa-miR-519c-3p, hsa-miR-519d-3p, hsa-miR-520a-3p, hsa-miR-520b-3p, hsa-miR-520c-3p, hsa-miR-520d-3p, hsa-miR-520d-5p, hsa-miR-520e-3p, hsa-miR-520f-5p, hsa-miR-524-5p, hsa-miR-526b-3p, hsa-miR-532-3p, hsa-miR-539-5p, hsa-miR-548aa, hsa-miR-548ah-5p, hsa-miR-548ao-5p, hsa-miR-548ap-3p,
hsa-miR-548ax, hsa-miR-548az-5p, hsa-miR-548c-3p, hsa-miR-548e-5p, hsa-miR-548t-3p, hsa-miR-548t-5p, hsa-miR-558, hsa-miR-5581-3p, hsa-miR-5583-5p, hsa-miR-5584-3p, hsa-miR-5587-3p, hsa-miR-5683, hsa-miR-5692a, hsa-miR-5692b, hsa-miR-5692c, hsa-miR-5694, hsa-miR-5697, hsa-miR-5703, hsa-miR-574-5p, hsa-miR-580-3p, hsa-miR-582-5p, hsa-miR-587, hsa-miR-592, hsa-miR-595, hsa-miR-597-5p,
hsa-miR-603, hsa-miR-605-5p, hsa-miR-6077, hsa-miR-6083, hsa-miR-6132, hsa-miR-615-3p, hsa-miR-616-5p, hsa-miR-623, hsa-miR-625-3p, hsa-miR-636, hsa-miR-639, hsa-miR-648, hsa-miR-650, hsa-miR-6501-3p, hsa-miR-6502-3p, hsa-miR-6502-5p, hsa-miR-6512-5p, hsa-miR-658, hsa-miR-660-3p, hsa-miR-668-3p, hsa-miR-6721-5p, hsa-miR-6722-3p, hsa-miR-6727-5p, hsa-miR-6735-5p, hsa-miR-6744-3p,
hsa-miR-6744-5p, hsa-miR-6749-3p, hsa-miR-6753-5p, hsa-miR-6758-3p, hsa-miR-676-5p, hsa-miR-6763-3p, hsa-miR-6763-5p, hsa-miR-6764-3p, hsa-miR-6768-3p, hsa-miR-6769b-3p, hsa-miR-6774-3p, hsa-miR-6774-5p, hsa-miR-6775-5p, hsa-miR-6779-3p, hsa-miR-6780b-5p, hsa-miR-6785-5p, hsa-miR-6786-3p, hsa-miR-6787-3p, hsa-miR-6789-3p, hsa-miR-6795-5p, hsa-miR-6805-5p, hsa-miR-6808-5p, hsa-miR-6810-5p, hsa-miR-6818-5p, hsa-miR-6819-3p,
hsa-miR-6823-5p, hsa-miR-6824-3p, hsa-miR-6825-5p, hsa-miR-6832-3p, hsa-miR-6832-5p, hsa-miR-6836-5p, hsa-miR-6838-5p, hsa-miR-6840-3p, hsa-miR-6846-5p, hsa-miR-6848-5p, hsa-miR-6855-5p, hsa-miR-6857-5p, hsa-miR-6867-5p, hsa-miR-6877-3p, hsa-miR-6879-5p, hsa-miR-6880-5p, hsa-miR-6883-5p, hsa-miR-6887-5p, hsa-miR-6890-3p, hsa-miR-6890-5p, hsa-miR-6893-5p, hsa-miR-7-1-3p, hsa-miR-7-2-3p, hsa-miR-7-5p, hsa-miR-7106-5p,
hsa-miR-7109-3p, hsa-miR-7151-5p, hsa-miR-744-5p, hsa-miR-7515, hsa-miR-765, hsa-miR-769-5p, hsa-miR-7703, hsa-miR-7843-5p, hsa-miR-7844-5p, hsa-miR-7846-3p, hsa-miR-7847-3p, hsa-miR-7976, hsa-miR-8063, hsa-miR-8064, hsa-miR-8072, hsa-miR-8084, hsa-miR-8485, hsa-miR-877-3p, hsa-miR-9-5p, hsa-miR-922, hsa-miR-92a-1-5p, hsa-miR-92a-3p, hsa-miR-93-5p, hsa-miR-939-5p, hsa-miR-940,
hsa-miR-942-5p, hsa-miR-944, hsa-miR-96-3p, hsa-miR-96-5p, hsa-miR-98-3p, hsa-miR-98-5p, hsa-miR-99a-5p, hsa-miR-99b-3p

microRNA set: regulation of axonogenesis (GO:0050770)
